sublayer 6b of PCx
Mus musculus, Enrichr library Allen Brain Atlas

Set type: genes expressed above or below the brain average in a brain structure
Resource: http://www.brain-map.org/

Up-regulated or higher (301):
Abcb6, Actbl2, Afap1l1, Afg1l, Ak2, Alg6, Amdhd1, Amn1, Ap2s1, Apol6, Arcn1, Arfgef1, Arhgap25, Arhgap32, Arhgef3, Arid3b, Arl5c, Atf6, Atg4c, Atp1a1, Atp6v1d, Atrx, Atxn1, Avpr1a, B3galt2,
Bhlhe40, Blnk, Bmp3, C11ORF57, C12ORF45, C2ORF70, Cacnb4, Cadm2, Calhm2, Camk1g, Camk2g, Cap2, Cbx6, Ccdc12, CCL13, CCL21, Ccn1, Cd34, Cdc25b, Cdh11, Cdh12, Cdipt, Cebpd, Cecr2, Cenpb,
Cggbp1, Chn1, Chrm3, Chrna2, Chsy3, Clk3, Clstn2, Col12a1, Col6a1, Cul3, Cyfip2, D130043K22Rik, Dennd5b, Dip2b, Dkk3, Dlgap1, Doc2a, Dok3, Dolpp1, Dpp9, Drp2, Dstn, Dusp14, Dusp3, Dusp7,
Dync2i1, Dyrk2, Efhd2, Efna5, Egfl7, Egr1, Elp2, Ephb6, Eps15, Erbin, Faf2, Fam131b, Fbxl5, Fbxo9, Fcgbp, Fgfr1op2, Flrt1, Foxg1, Gadd45a, Gale, Gask1b, Gba2, Gfra2, Ggps1, Gins1,
Gipc1, Gnl1, Grm3, H1f6, Hddc3, Hdlbp, Hecw2, Hgs, Hivep1, Hmgcr, Hnmt, Hnrnpab, Hs3st2, Ide, Ier5, Igfbp4, Igsf21, Igsf9b, Il17ra, Inf2, Inppl1, Itgav, Kcnh7, Kcnq5, Kcnt2,
Khdrbs3, KIAA1107, KIAA1462, KIAA1715, Klf9, Krt80, Large1, Limch1, Lpar5, Lratd2, Lrp1, Ly6e, Mad2l2, Maf1, Mapk10, Mapk8ip1, Marchf5, Lpcat4, Meis3, Melk, Hgf, Mllt3, Mmp17, Mrpl48, Msh5,
Mta2, Mtpn, Myh4, Myl4, Myo3a, Myo5a, Ndfip2, Ndst1, Ndufc2, Nek6, Nemp1, Nfix, Nme4, Arc, Nptx1, Nptx2, Nr3c1, Nr4a1, Ntm, Nudt4, Or10j5, Or9q1, Osbpl10, Osbpl1a, Osbpl3,
Pak5, Pamr1, Pcdha12, Pdap1, Pde1a, Pdlim1, Pfkp, Phyhipl, Pigw, Pik3r1, Pim3, Pip4k2a, Pip5k1a, Pip5k1c, Pir, Plcg1, Plcl2, Pld4, Plpp7, Plxna2, Pomgnt1, Pop4, Ppfia3, Ppid, Ppm1l,
Ppp1ca, Ppp1r16b, Ppp6r1, Prickle1, Prkag2, Prkcb, Prpf8, Psd3, Psme4, Psmf1, Ptf1a, Ptgs1, Ptpn11, Ptpn6, Ptprs, Qtman, Rab11fip4, Rabgap1l, Rb1, Rbm18, Rell1, Rhobtb2, Rnf24, Rnf8, Rock2,
Rxrg, Satb1, Satb2, Scg3, Sdk2, Septin7, Serinc2, Setd3, Sgtb, Sharpin, Slc13a1, Slc1a2, Slc23a2, Slc31a2, Slc35h1, Slc60a1, Slc7a1, Slc8a1, Slfn5, Slitrk1, Smap1, Sox8, Spire1, Spock1, Spry2,
Srpx, Ssbp3, Sstr4, St6gal2, Stim2, Stx1a, Sulf2, Sun1, Syt12, Syt13, Sytl2, Tanc2, Tbc1d24, Tbc1d25, Tbc1d30, Tbr1, Tbrg1, Tesmin, Ticam2, Tle4, Tmeff1, Tmem200a, Tnfsf18, Tnpo2, Top2b,
Tpd52, Trak2, Trim32, Ttc7, Uba2, Ubxn6, Unc13a, Vipr1, Vps13b, Wdr5, Wipf2, Wnt10a, Wnt9a, Ybx2, Yipf1, Ywhab, Zbtb16, Zbtb6, Zdhhc9, Zeb2, Zfp281, Zfp365, Zfp74, Zfp90, Zmiz2,
Zpbp

Down-regulated or lower (300):
Abcb4 Abcg2 Abhd5 Accs ACSM2A Adam28 Adamts12 Adamts6 Adcy7 Agfg2 Agmat Aknad1 Akr1d1 Aldh9a1 Alkbh3 Alox12 Amdhd2 Ampd3 Amy2b Angpt1 Hap1 Apool Aqp4 Arhgef40 Arpc2
Art4 Tat Atf3 Atg7 Atoh1 Avil Axin1 B3gnt8 Baiap3 Bche Bhmt2 Bicc1 Bpifa1 Bpifb4 Brs3 Btbd16 Btla C12ORF71 C16ORF62 C17ORF74 C17ORF98 C1ql2 C1qtnf3 C1qtnf6 C5ORF63
C8ORF37 Calb2 Casq1 Catsper3 Cav1 Cbln4 Ccl11 Ccne2 Cd302 Cd74 Cdh23 Cdhr1 Chad Cimap1c Clec12a Col5a2 Col6a6 Col9a1 Colec12 Cpt1a Crebzf Crybg2 Crybg3 CSHL1 Ctf1
Ctnna3 Cubn Cxcl10 Cyp26a1 Cyp2e1 Dbp Dennd10 Dlk1 Dmbt1 Dnajc1 Dnajc5g Dppa4 Dsp Ebf1 Ebf4 Ebpl Ece2 Eddm3b Edem1 Efhd1 Ehd4 Elmo3 Emg1 Enox2 Ets1
Fasl Fbxo10 Fgd5 Folr2 Foxa1 Gabrg1 Gabrq Gal Galr1 Gemin4 Gfra1 Gfus Ghr Gkap1 Glo1 Glp1r Glra1 Glra3 Glud1 Gmps Gpr171 Gpr62 Grb10 Grin3b Ngb
Hand1 Hck Hdac10 Hmgcs2 Hopx Hoxa4 Hoxb13 Hsd17b2 Htr2c Igsf10 Il17rb Impg1 Insl5 Iqcf1 Irf1 Isl1 Isoc1 Itih3 Jmjd8 Kcne4 Kdelr2 KIAA1751 Klhl25 Kpna7 Lamb2
Lcn10 Lctl Lfng Lgals8 LGALS9B Lhfpl3 Lhx5 Lmbr1l LOC730159 Lrig1 Lrrc27 Lrrc63 Lyz1 Mageb1 Magel2 Maob Mapk12 Ebf3 Masp2 Mettl21a Mkrn1 Mlc1 Mmel1 Mmp9 Mob3a
Myl9 Mylk N4bp2 Necab2 Myc Notch4 Nr2e3 Nr2f6 Nrp2 Nts Nubpl Oprm1 Or10a2 Or1d2 Or4m1 Otof Otop3 Palb2 Pag1 Patz1 Pbx3 Pcdhb1 Pcsk6 Peg10 Peli2
Phox2a Pik3cg Plac8 Plcb3 Plcd1 Plekhf2 Plxdc2 Pold2 Ppcs Prdm6 Prlhr Prr23a1 Prune2 Pts Pudp Radil Rasa4 Rec8 REG1A Ret Rftn1 Rfx3 Rgs1 Rhbdf2 Rnf222
Rreb1 Samhd1 Scarb1 Scpep1 Selenov Sema3d Serping1 Sgpp1 Shh Skap1 Slamf9 Slbp Slc17a6 Slc18a2 Slc1a6 Slc22a5 Slc25a24 Slc27a2 Slc28a1 Slc2a4 Slc41a3 Slc4a4 Slc6a11 Slc6a12 Smoc1
Smtn Snx22 Spaca7 Sparc Spmap2l Spo11 Sprr1a Styxl2 Sync Tacr3 TAS2R1 Tbc1d4 Tek Polk Tex12 Tfpi Tgfbr2 Timd4 Timp3 Tmem117 Tmem171 Tmem176a Tmem181a Tmub1 Tnk1
Tnn Tpd52l1 Tspan4 Ttll3 Uaca Usp18 Vat1l Vpreb3 Vsig1 Wee2 Wtip Xcl1 Yars2 Ythdf2 Zcchc12 Zdhhc3 Zfhx3 Zfp518a Zfp521 Zfp618 Zfp879 ZNF395 ZNF420 Znhit6 Zswim3
